PATE1 (Homo sapiens): relations recorded in curated interaction databases

PATE1 interacts with ADAM21 (BioGRID) [PMID 33961781]; ADAM9 (BioGRID) [PMID 33961781]; ATRN (BioGRID) [PMID 33961781]; BIRC6 (BioGRID) [PMID 33961781]; CACNA2D1 (BioGRID) [PMID 33961781]; CACNA2D2 (BioGRID) [PMID 33961781]; CHST10 (BioGRID) [PMID 33961781]; CNTNAP3 (BioGRID) [PMID 33961781]; COL6A2 (BioGRID) [PMID 33961781]; CPE (BioGRID) [PMID 33961781]; CRELD2 (BioGRID) [PMID 33961781]; CTBS (BioGRID) [PMID 33961781]; CTSF (BioGRID) [PMID 33961781]; ECE1 (BioGRID) [PMID 33961781]; EGFR (BioGRID) [PMID 33961781]; GLG1 (BioGRID) [PMID 33961781]; HECTD3 (BioGRID) [PMID 33961781]; HLA-B (BioGRID) [PMID 33961781]; HSPA5 (BioGRID) [PMID 33961781]; INCA1 (IntAct/BioGRID) [PMID 25416956]; INSR (BioGRID) [PMID 33961781]; ITGB5 (BioGRID) [PMID 33961781]; JAG2 (BioGRID) [PMID 33961781]; LRP11 (BioGRID) [PMID 33961781]; LRP1B (BioGRID) [PMID 33961781].
PATE1 interacts with M6PR (BioGRID) [PMID 33961781]; MANBA (BioGRID) [PMID 33961781]; MGRN1 (BioGRID) [PMID 33961781]; MRC2 (BioGRID) [PMID 33961781]; NLGN2 (BioGRID) [PMID 33961781]; PCYOX1L (BioGRID) [PMID 33961781]; PDHA2 (BioGRID) [PMID 33961781]; PDIA5 (BioGRID) [PMID 33961781]; PLXNA2 (BioGRID) [PMID 33961781]; PLXNB2 (BioGRID) [PMID 33961781]; PXDN (BioGRID) [PMID 33961781]; REL (IntAct/BioGRID) [PMID 25416956]; SCARB1 (BioGRID) [PMID 33961781]; SERTAD1 (IntAct/BioGRID) [PMID 25416956]; SMOC1 (BioGRID) [PMID 33961781]; SORL1 (BioGRID) [PMID 33961781]; SUSD1 (BioGRID) [PMID 33961781]; TCF4 (IntAct/BioGRID) [PMID 25416956, 32296183]; TEX101 (IntAct/BioGRID) [PMID 30097533]; TMEM67 (BioGRID) [PMID 33961781]; TUBB8 (BioGRID) [PMID 33961781]; TXNDC15 (BioGRID) [PMID 33961781]; ZZEF1 (BioGRID) [PMID 33961781].